positive regulation of vascular permeability (GO:0043117)
Rattus norvegicus, miEAA, GO Annotations indirect mature

microRNAs (4):
rno-miR-150-5p, rno-miR-29b-3p, rno-miR-29a-3p, rno-miR-203a-3p
